# I band

Organism: Drosophila melanogaster
Source: FlyBase phenotype annotations (phenotypic class, or the anatomical structure affected)

Genes whose perturbation gives this phenotype (3):
- zip (zipper): zip<2> PMID:11784030
- mbl (muscleblind): mbl<E16> PMID:9520330; mbl<E27> PMID:9520330; mbl<E2> PMID:9520330
- Lasp (lasp): Lasp<1> (progressive) PMID:25113030
